Abnormal color vision
Homo sapiens, Enrichr library DisGeNET

Set type: genes associated with a disease
Resource: https://www.disgenet.org

Genes (41):
- DRAM2 (DNA damage regulated autophagy modulator 2)
- PITPNM3 (PITPNM family member 3)
- UNC119 (unc-119 lipid binding chaperone)
- GNAT2 (G protein subunit alpha transducin 2)
- GUCY2D (guanylate cyclase 2D, retinal)
- TULP1 (TUB like protein 1)
- PDE6C (phosphodiesterase 6C)
- IMPG2 (interphotoreceptor matrix proteoglycan 2)
- RLBP1 (retinaldehyde binding protein 1)
- OFD1 (OFD1 centriole and centriolar satellite protein)
- ABCA4 (ATP binding cassette subfamily A member 4)
- CNGA3 (cyclic nucleotide gated channel subunit alpha 3)
- CDHR1 (cadherin related family member 1)
- CNGB3 (cyclic nucleotide gated channel subunit beta 3)
- CFAP418 (cilia and flagella associated protein 418)
- MFN2 (mitofusin 2)
- IMPG1 (interphotoreceptor matrix proteoglycan 1)
- OPN1LW (opsin 1, long wave sensitive)
- GUCA1A (guanylate cyclase activator 1A)
- OPN1MW (opsin 1, medium wave sensitive)
- ATF6 (activating transcription factor 6)
- PCYT1A (phosphate cytidylyltransferase 1A, choline)
- RAX2 (retina and anterior neural fold homeobox 2)
- RAB28 (RAB28, member RAS oncogene family)
- TTLL5 (tubulin tyrosine ligase like 5)
- RIMS1 (regulating synaptic membrane exocytosis 1)
- RPGR (retinitis pigmentosa GTPase regulator)
- POC1B (POC1 centriolar protein B)
- ELOVL4 (ELOVL fatty acid elongase 4)
- BEST1 (bestrophin 1)
- PRPH2 (peripherin 2)
- CNNM4 (cyclin and CBS domain divalent metal cation transport mediator 4)
- OPA1 (OPA1 mitochondrial dynamin like GTPase)
- CACNA1F (calcium voltage-gated channel subunit alpha1 F)
- RPGRIP1 (RPGR interacting protein 1)
- ADAM9 (ADAM metallopeptidase domain 9)
- CRX (cone-rod homeobox)
- AIPL1 (AIP like 1 HSP90 co-chaperone)
- PROM1 (prominin 1)
- CACNA2D4 (calcium voltage-gated channel auxiliary subunit alpha2delta 4)
- SEMA4A (semaphorin 4A)
